IFT88 (Homo sapiens): relations recorded in curated interaction databases

IFT88 interacts with ABTB2 (BioGRID) [PMID 33961781]; AZGP1 (IntAct) [PMID 27173435]; CACNA1C (IntAct/BioGRID) [PMID 21653829]; CAPN7 (IntAct/BioGRID) [PMID 32296183]; CASP14 (IntAct) [PMID 27173435]; CCDC120 (IntAct/BioGRID) [PMID 32296183]; CCT4 (IntAct) [PMID 27173435]; CDKN2AIP (IntAct/BioGRID) [PMID 26496610]; CEP164 (BioGRID) [PMID 28625565]; CEP43 (BioGRID) [PMID 28625565]; CIAO1 (IntAct) [PMID 27173435]; CILK1 (IntAct/BioGRID) [PMID 27173435]; CLUAP1 (IntAct/BioGRID) [PMID 27173435, 29615496]; CSNK2A2 (IntAct/BioGRID) [PMID 26496610]; DISC1 (IntAct) [PMID 31413325]; DNAJC16 (IntAct) [PMID 27173435]; DSCAM (IntAct) [PMID 35914814]; EEF2 (IntAct) [PMID 27173435]; EEF2KMT (IntAct/BioGRID) [PMID 32296183]; EIF4B (IntAct) [PMID 27173435]; EML2 (IntAct/BioGRID) [PMID 32296183]; ENO1 (IntAct) [PMID 27173435]; FBXO7 (BioGRID) [PMID 27503909]; FGF8 (IntAct/BioGRID) [PMID 28514442, 33961781]; HNF4A (BIND) [PMID 14988562].
IFT88 interacts with HSP90AA1 (IntAct) [PMID 27173435]; HSPA5 (IntAct) [PMID 27173435]; HSPD1 (IntAct) [PMID 27173435]; HUNK (IntAct) [PMID 35914814]; IFT172 (IntAct/BioGRID) [PMID 27173435, 35831314]; IFT20 (IntAct/BioGRID) [PMID 27173435]; IFT22 (IntAct/BioGRID) [PMID 27173435, 33961781]; IFT25 (IntAct/BioGRID) [PMID 27173435, 35271311, 35831314]; IFT27 (IntAct/BioGRID) [PMID 27173435, 33961781]; IFT46 (IntAct/BioGRID) [PMID 22939629, 27173435, 33961781]; IFT52 (IntAct/BioGRID) [PMID 27173435]; IFT56 (IntAct/BioGRID) [PMID 27173435, 35831314]; IFT57 (IntAct/BioGRID) [PMID 26186194, 27173435, 28514442, 33961781]; IFT70A (IntAct/BioGRID) [PMID 27173435, 28514442, 33961781]; IFT70B (IntAct/BioGRID) [PMID 27173435, 28514442, 33961781]; IFT74 (IntAct/BioGRID) [PMID 27173435]; IFT80 (IntAct/BioGRID) [PMID 26344197, 27173435]; IFT81 (IntAct/BioGRID) [PMID 22939629, 27173435, 35831314]; ITPKB (IntAct/BioGRID) [PMID 32296183]; KATNIP (IntAct) [PMID 26714646]; LCA5 (IntAct/BioGRID) [PMID 26638075]; MSRB1 (IntAct/BioGRID) [PMID 32296183]; ODAD3 (IntAct/BioGRID) [PMID 26186194, 28514442, 33961781]; PC (IntAct) [PMID 27173435]; PHB2 (IntAct) [PMID 27173435].
IFT88 interacts with PPM1B (IntAct) [PMID 27173435]; PRMT5 (IntAct) [PMID 27173435]; PRRC2A (BIND/IntAct/BioGRID/HPRD) [PMID 14667819]; RABL2B (BioGRID) [PMID 28625565]; RECQL4 (BioGRID) [PMID 29229926]; RPGR (HPRD) [PMID 16043481]; SERPINB12 (IntAct) [PMID 27173435]; SLC25A5 (IntAct) [PMID 27173435]; SMARCE1 (IntAct/BioGRID) [PMID 32296183]; SMC6 (IntAct/BioGRID) [PMID 26496610]; SMNDC1 (IntAct) [PMID 17353931]; TBCCD1 (IntAct) [PMID 20168327]; TFPI2 (BioGRID) [PMID 33961781]; TGM3 (IntAct) [PMID 27173435]; TRAF3IP1 (IntAct/BioGRID) [PMID 27173435]; TUBB (IntAct) [PMID 27173435]; UBR4 (BioGRID) [PMID 35831314]; UBXN10 (BioGRID) [PMID 26389662]; UNC45A (IntAct) [PMID 27173435]; VCP (IntAct/BioGRID) [PMID 26389662, 27173435]; VHL (BioGRID) [PMID 35205757]; WDR77 (IntAct) [PMID 27173435]; ZC2HC1C (BioGRID) [PMID 33961781]; ZWINT (IntAct/BioGRID) [PMID 26496610].
IFT88 is in a complex with CLUAP1 (IntAct) [PMID 14681455, 22118932, 23945166, 26498262, 26980730, 29272450]; DZIP1 (CORUM) [PMID 22863007]; IFT172 (IntAct/CORUM) [PMID 14681455, 22118932, 23945166, 26498262, 26980730, 29272450]; IFT20 (IntAct/CORUM) [PMID 14681455, 22118932, 23945166, 26498262, 26980730, 29272450]; IFT22 (IntAct/CORUM) [PMID 14681455, 22118932, 23945166, 26498262, 26980730, 29272450]; IFT25 (IntAct/CORUM) [PMID 14681455, 22118932, 23945166, 26498262, 26980730, 29272450]; IFT27 (IntAct/CORUM) [PMID 14681455, 22118932, 23945166, 26498262, 26980730, 29272450]; IFT46 (IntAct/CORUM) [PMID 14681455, 22118932, 23945166, 26498262, 26980730, 29272450]; IFT52 (IntAct/CORUM) [PMID 14681455, 22118932, 23945166, 26498262, 26980730, 29272450]; IFT56 (IntAct/CORUM) [PMID 14681455, 22118932, 23945166, 26498262, 26980730, 29272450]; IFT57 (IntAct/CORUM) [PMID 14681455, 22118932, 23945166, 26498262, 26980730, 29272450]; IFT70B (IntAct/CORUM) [PMID 14681455, 22118932, 23945166, 26498262, 26980730, 29272450]; IFT74 (IntAct/CORUM) [PMID 14681455, 22118932, 23945166, 26498262, 26980730, 29272450]; IFT80 (IntAct/CORUM) [PMID 14681455, 22118932, 23945166, 26498262, 26980730, 29272450]; IFT81 (IntAct/CORUM) [PMID 14681455, 22118932, 23945166, 26498262, 26980730, 29272450]; TRAF3IP1 (IntAct/CORUM) [PMID 14681455, 22118932, 23945166, 26498262, 26980730, 29272450].